Organism: Homo sapiens
Source: Rat Genome Database disease ontology annotations
Evidence codes: IAGP association of genotype and phenotype

Genes annotated directly (1):
- FUT6: IAGP from OMIM; IAGP from ClinVar PMID:25741868

Disease: FUCOSYLTRANSFERASE 6 DEFICIENCY
Identifier: DOID:9003153
Synonyms: FUT6-RELATED CONDITION
Parent terms: is a inherited metabolic disorder
